Organism: Homo sapiens
Source: ChEA3 tissue library, ovary
Content: genes co-expressed with the factor in samples of this tissue

Co-expressed genes (300):
VTA1 EXOSC8 UBE2B TADA1 FRG1 PPIL4 METTL18 NBDY SUMO1 POMP SKP1 UBE2V2 TCEAL9 PSMG2 TMEM60 MED4 HSF2 COMMD6 SAP18 DGUOK MRPL1 HIGD1A SFT2D1 CGRRF1 CD58
ABRACL RABL3 TPRKB SUMO2 MRPL39 COX7A2 NGDN EIF1B TMA16 SELENOK ADPRM PDSS2 PDCD10 H3-3B LSM6 TRAPPC13 RPF2 UBE2N MTIF3 ECHDC1 TMEM9B DERA MOSPD1 MRPL47 CHMP5
HBS1L PSMA2 MOB4 CAPZA1 CLDND1 DYNLT1 COPS2 ZMYM5 DYNLL1 GNG5 SARNP EEF1AKMT1 CWC27 C2orf76 NDUFAF4 TMEM14A FUNDC1 PSMB1 ATP5PO YIPF1 LAMTOR3 PLS1 C1orf53 TCEAL8 TOMM5
DPY30 LSM5 RIOX2 PEX3 OCIAD2 SLC25A14 NDUFA12 ABCB7 RBX1 SHLD3 WTAP MMADHC ATP6V1G1 SNRPE PTRHD1 UBE2D3 ZNF143 MRPS22 SRSF3 CACYBP SRI MNAT1 SRP19 SSB CCDC59
PAIP2 TIMM17A BBS4 ATG5 HMGB1 TFG CCDC25 IER3IP1 WARS2 PGGT1B LTV1 MAPK1IP1L RP11-234B24.6 CALM2 DNAJC19 KATNA1 ALDH9A1 MRPL13 NDUFV2 DAD1 CDC26 RPP30 C1orf52 ST7 C1D
TXNL1 SDCBP CRIPT ING3 TAX1BP1 UCHL3 EAPP DNAJA1 ATP6V1D HPF1 COA6 RP11-500M8.7 COQ10B NOP10 PBDC1 PNRC2 HDDC2 RBM8A UBE2V1 CPSF3 SLIRP COMMD8 NMD3 SBDSP1 TMEM242
ARF4 CDK7 DRAM2 SRP14 AK6 VRK1 RBM4 RIDA NIFK NDUFS2 MRPS10 COMMD3 BROX CYSTM1 COX16 AASDH SPCS2 ANKRA2 SET RSL24D1 IFTAP LSM12 SEM1 LRIF1 ARMC8
EIF3M MRPS18C FBXO3 RAMAC ZC3HC1 CWC22 KGD4 GSKIP GABARAPL2 TXN FKBP1C ZNF184 MTRES1 SSBP1 MRPL18 DPM1 FKBP3 SF3B6 ORMDL1 TMEM258 CISD2 MRPL50 SBDS PPP2R3C TMEM35B
RAB5A COA3 TRMT61B RWDD2B DYRK4 MFSD11 LCMT1 IFT52 GPN1 BEX3 TRMT10C SNW1 CHP1 CCNC PIGU MRPL44 MDH1 SLC18B1 TDP1 RAB11A LAMTOR2 ARFIP1 PDHB SRFBP1 REEP5
CAMTA1 SUCLA2 CMC1 NT5C3A TIMM23 NFU1 NDUFV2P1 HSPE1-MOB4 SLC35A1 NRBF2 SCOC DCP1A NEDD8 MZT1 SMN1 DNAJA2 TMEM267 TMA7 B3GALT1 DAMA-236L13.20 PPA2 TFB1M PSMC6 PAN3 CAMKMT
PIN4 DLD RPL7P56 TAF1A NDUFB3 C3orf38 TMBIM6 FAM133B MRPL32 SMDT1 CNOT9 STXBP3 RABIF GNG10 GORAB EIF1 PRKRA RAD17 COX6A1 STRAP TSG101 FARSB SDHAF3 RP11-762I7.5 SAAL1
CALCB DNAJC8 RFC3 POGLUT1 STMP1 ACP1 DUSP11 PPHLN1 PSMA1 PSMB5 COXFA4 NCK1 ATG4A TCEAL1 DDX47 COX17 TIMCC HNRNPH2 TM2D1 PRPF38A ALG6 BNIP1 RBM18 TIMM8A CDADC1

Transcription factor: TBPL1 (TATA-box binding protein like 1)
